# Steatorrhea

Organism: Homo sapiens
Source: Rat Genome Database disease ontology annotations
Evidence codes: IAGP association of genotype and phenotype

A condition that is characterized by chronic fatty DIARRHEA, a result of abnormal DIGESTION and/or INTESTINAL ABSORPTION of FATS.

Genes annotated directly (2):
- CFTR (CF transmembrane conductance regulator): IAGP from ClinVar PMID:16199547
- SCNN1G (sodium channel epithelial 1 subunit gamma): IAGP from ClinVar PMID:12473862

Further genes annotated to more specific terms (2):
- SLC51B (SLC51 subunit beta)
- SLC10A2 (solute carrier family 10 member 2)

Identifier: DOID:9003711
Synonyms: Fatty stool
Parent terms: is a intestinal disease; is a Malabsorption Syndromes
Child terms with annotated genes: Primary Bile Acid Malabsorption (2)
